# PMC3369932-pgen.1002751.s021.pdf-0-E2F2 E2F2

Organism: Homo sapiens
Source: Enrichr library Rummagene transcription factors
Set type: gene sets mined from supplementary tables of open-access papers
Resource: https://rummagene.com/

Genes (14):
ACTB, EFCAB14, EPHA4, HMGA2, ITCH, KLF12, LIMA1, MECP2, NFIB, RB1, SEMA5A, SPTBN1, TNRC6A, U2SURP

Study: PMC3369932
